Organism: Caenorhabditis elegans
Source: WormEnrichr library GO Biological Process GeneRIF Predicted zscore
Set type: genes predicted for the term from their co-expression with genes already linked to it

Genes (199):
abts-3, acr-12, acr-2, acy-2, anoh-1, apt-9, arcp-1, arrd-15, ast-1, B0361.4, bbs-8, C15C7.4, C29H12.6, cab-1, cah-2, cal-4, calf-1, cdka-1, cdkl-1, cha-1, che-11, che-12, che-2, cka-2, ckk-1,
clh-2, cpna-5, cutl-26, daf-37, degt-1, dgk-5, DH11.5, dmsr-8, dop-2, dop-5, dyf-1, dyf-13, dyf-18, exp-2, F07A5.4, F09G8.5, F10E7.9, F19C6.3, F21C10.3, F25E5.16, F26E4.3, F28E10.1, F32D1.3, F37A4.6, F44G4.7,
F54C9.7, F54G2.1, F57C7.4, flp-1, flp-15, flp-5, flp-9, fmil-1, frm-8, frpr-9, gar-2, gbb-2, gcy-18, gcy-32, gcy-8, glb-24, glb-25, glc-3, glr-5, glr-8, gpa-7, gpr-158, H01G02.3, H10D18.1, ida-1,
ift-139, ilcr-1, inpp-1, irk-1, jip-1, jnk-1, K02F2.5, K09E4.4, kcnl-1, kcnl-3, kcnl-4, klp-13, kvs-2, kvs-3, lad-2, lgc-38, lgc-39, lgc-4, lgc-56, lgc-57, lgc-58, lge-1, lim-4, lite-1, lntl-1,
lron-4, lron-5, lron-6, madd-4, mapk-15, marc-5, mcp-1, mec-18, mec-7, mfsd-6, mps-1, nca-2, nlp-21, nlp-99, npr-16, npr-18, npr-2, npr-27, npr-29, npr-43, npr-7, nrx-1, oig-5, osm-1, osm-12,
osm-5, pag-3, pde-1, pde-4, pdf-1, pdfr-1, pgal-1, pghm-1, ppm-1.H, prhg-1, qui-1, R13H7.2, rbf-1, rgs-3, ric-19, sbt-1, seb-3, ser-2, ser-7, shk-1, shw-1, sipa-1, slo-2, snet-1, snn-1,
snt-4, sol-1, sphr-1, srd-32, sre-23, srsy-2, ssr-2, sto-2, syd-1, T06G6.3, T10G3.8, T27A10.2, T28D6.5, tbc-18, tbc-8, tig-2, tmem-132, trk-1, tsp-7, twk-17, tyra-3, unc-104, unc-14, unc-18, unc-2,
unc-24, unc-25, unc-3, unc-30, unc-38, unc-4, unc-79, unc-86, VM106R.1, xbx-1, xbx-9, Y102A11A.9, Y106G6G.2, Y57G11C.22, Y73F8A.5, Y9C2UA.1, ZC132.3, ZC443.4, zchc-1A, zig-5, zig-8, ZK54.3, ZK856.14, znf-474

Set: glutamate metabolic process (GO:0006536)
